Drugs and their targets in the Therapeutic Target Database (DSigDB)
Organism: Homo sapiens

CHEMBL495543: inhibitor of HRH3
CHEMBL292558: inhibitor of HRH3
aerophobin-1: inhibitor of HRH3
CHEMBL18735: inhibitor of HRH3
CHEMBL18980: inhibitor of HRH3
CHEMBL1096515: inhibitor of HRH3
UNII-JD270971QC: antagonist of HRH3
CHEMBL440996: inhibitor of HRH3
2-[2-(1-Pyrrolidinyl)ethyl]pyridine: inhibitor of HRH3
CHEMBL13795: inhibitor of HRH3
CHEMBL257912: inhibitor of HRH3
CHEMBL270807: inhibitor of HRH3
Methimepip: agonist of HRH3
CHEMBL271226: inhibitor of HRH3
CHEMBL277341: inhibitor of HRH3
CHEMBL271300: inhibitor of HRH3
CHEMBL449484: inhibitor of HRH3
CHEMBL462606: inhibitor of HRH3
Immepip: agonist of HRH3
CHEMBL1098527: inhibitor of HRH3
CHEMBL296450: inhibitor of HRH3
CHEMBL583693: inhibitor of HRH3
CHEMBL424847: inhibitor of HRH3
CHEMBL112951: inhibitor of HRH3
CHEMBL260549: inhibitor of HRH3
CHEMBL513620: inhibitor of HRH3
CHEMBL14721: inhibitor of HRH3
CHEMBL14812: inhibitor of HRH3
CHEMBL439429: inhibitor of HRH3
CHEMBL257911: inhibitor of HRH3
CHEMBL1096513: inhibitor of HRH3
CHEMBL366977: antagonist of HRH3
CHEMBL272306: inhibitor of HRH3
CHEMBL271898: inhibitor of HRH3
CHEMBL274977: inhibitor of HRH3
CHEMBL1096514: inhibitor of HRH3
3-Methylhistamine: inhibitor of HRH3
CHEMBL404912: inhibitor of HRH3
CHEMBL361355: antagonist of HRH3
CHEMBL271661: inhibitor of HRH3
